Organism: Caenorhabditis elegans
Source: WormBase phenotype annotations

Genes whose perturbation gives this phenotype (10):
- atad-3 (ATPase family AAA domain-containing protein 3): (RNAi) WBPaper00005599
- cyk-4 (Rac GTPase-activating protein 1): (RNAi) WBPaper00005599
- dhc-1 (Dynein heavy chain, cytoplasmic): (RNAi) WBPaper00004901; (RNAi) WBPaper00004811
- dli-1 (Dynein light intermediate chain): (RNAi) WBPaper00004901
- lis-1 (Lissencephaly-1 homolog): (RNAi) WBPaper00024358
- ptr-2 (SSD domain-containing protein): (RNAi) WBPaper00005599
- sep-1 (Separin homolog sep-1): (RNAi) WBPaper00005823
- spd-5 (Spindle-defective protein 5): (RNAi) WBPaper00005599
- tac-1 (Transforming acid coiled-coil-containing protein 1): (RNAi) WBPaper00006059
- zyg-9 (Zygote defective protein 9): (allele) WBPaper00039860; (RNAi) WBPaper00003099

Phenotype: pronuclear migration failure early emb
Neither of the pronuclei migrate and they never meet.
Identifier: WBPhenotype:0001153
Parent terms: is a pronuclear migration defective early emb
